spinal cord (part 2 of 13)
Mus musculus, Alliance of Genome Resources curated wild-type expression

Identifier: EMAPA:17577
Parent terms: part of central nervous system
Child terms with annotated genes: spinal cord floor plate (170); spinal cord lateral wall (1564); spinal cord roof plate (63); tail spinal cord (23); spinal cord meninges (141); spinal cord lumen (5); spinal cord central canal (38); spinal cord ependymal layer (7); spinal cord gray matter (279); spinal cord vascular element (22); spinal cord white matter (102); spinal cord region (164); cauda equina (4); spinal cord column (14)
Aspect: anatomical structure
Further genes annotated only to more specific terms: 707

Genes expressed here, continued:
- Fstl1: (TS28, knock-in reporter) PMID:24194600; (TS28, RT-PCR) PMID:20861081; 1 more
- Ptpdc1: (TS28, knock-in reporter) PMID:24194600
- Acbd5 (acyl-Coenzyme A binding domain containing 5): (TS23, RNA in situ) PMID:21267068
- Exoc6: (TS23, RNA in situ) PMID:21267068
- Ciao1: (TS21, RNA in situ) PMID:15618518; (TS27, RNA in situ) PMID:15618518
- Rgs2: (TS28, RT-PCR)
- Rtraf: (TS28, knock-in reporter) PMID:24194600
- Alyref2 (Aly/REF export factor 2): (TS27, RNA in situ) PMID:16033648; (TS21, RNA in situ) PMID:16033648
- Tspan11: (TS28, knock-in reporter) PMID:24194600
- Kcnip1: (TS27, RNA in situ) PMID:16112838; (TS28, RNA in situ) PMID:16112838
- Acox1: (TS22, RNA in situ) PMID:14681479
- Ern2: (TS23, RNA in situ) PMID:16602821; (TS28, RNA in situ) PMID:16602821
- Tal1: (TS21, RNA in situ) PMID:12112475; (TS20, RNA in situ) PMID:10657125
- Bahcc1: (TS23, RNA in situ) PMID:16602821; (TS28, RNA in situ) PMID:16602821
- Ppm1e: (TS23, RNA in situ) PMID:16602821; (TS28, RNA in situ) PMID:16602821
- Gpx4: (TS22, RNA in situ) PMID:14681479
- Alas2: (TS28, RT-PCR)
- Wnt3: (TS22, RNA in situ) PMID:17953485; (TS22, RNA in situ) PMID:14681479; 3 more
- Apof: (TS28, knock-in reporter) PMID:24194600
- Birc5: (TS22, RNA in situ) PMID:14681479
- Phkg2: (TS28, knock-in reporter) PMID:24194600
- Ctcf: (TS28, RT-PCR); (TS21, RNA in situ) PMID:15618518; 1 more
- Sin3a: (TS28, RNA in situ) PMID:16602821; (TS23, RNA in situ) PMID:16602821
- Gm26553: (TS23, RNA in situ) PMID:21267068
- Acsl3: (TS22, RNA in situ) PMID:14681479
- Bcl2l1: (TS28, western) PMID:7753802; (TS21, RNA in situ) PMID:7753802; 1 more
- Rnf38 (ring finger protein 38): (TS23, RNA in situ) PMID:21267068
- Hoxb4: (TS22, RNA in situ) PMID:14681479; (TS22, RNA in situ) PMID:2463210; 6 more
- Cd68: (TS28, RT-PCR) PMID:11005868
- Sipa1l1: (TS28, knock-in reporter) PMID:24194600
- Mob1a: (TS27, western) PMID:30069702; (TS23, western) PMID:30069702; 1 more
- Cnot1: (TS28, RNA in situ) PMID:16602821; (TS22, RNA in situ) PMID:14681479; 1 more
- Tshz2: (TS20, RNA in situ) PMID:10704881
- Rai1: (TS23, RNA in situ) PMID:16602821; (TS26, knock-in reporter) PMID:17517686; 1 more
- Casp6: (TS28, RNA in situ) PMID:16602821; (TS23, RNA in situ) PMID:16602821
- Fat1: (TS20, RNA in situ) PMID:16059920
- Ube2g2: (TS22, RNA in situ) PMID:12466854; (TS22, RNA in situ) PMID:14681479
- Tgm3: (TS22, RNA in situ) PMID:14681479
- Foxd1: (TS27, RNA in situ) PMID:15618518; (TS28, RNA in situ) PMID:16602821; 1 more
- Nsun5: (TS28, knock-in reporter) PMID:24194600
- Tgfb1i1: (TS21, RNA in situ) PMID:15618518
- Zfp536: (TS27, RNA in situ) PMID:15618518; (TS21, RNA in situ) PMID:15618518; 3 more
- Septin4: (TS23, RNA in situ) PMID:16602821; (TS28, RNA in situ) PMID:16602821
- Psmd5: (TS28, knock-in reporter) PMID:24194600
- Fkbp7: (TS28, RNA in situ) PMID:16602821; (TS23, RNA in situ) PMID:16602821
- Mtmr3: (TS22, RNA in situ) PMID:14681479; (TS28, knock-in reporter) PMID:24194600
- Dtx1: (TS22, RNA in situ) PMID:14681479; (TS22, RNA in situ) PMID:11731257; 1 more
- Mtmr1: (TS28, RT-PCR); (TS22, RNA in situ) PMID:14681479
- Gm3012: (TS23, RNA in situ) PMID:21267068
- Foxn1: (TS28, RNA in situ) PMID:16602821; (TS23, RNA in situ) PMID:16602821
- Tfb2m (transcription factor B2, mitochondrial): (TS28, RT-PCR)
- Dkk3: (TS23, RNA in situ) PMID:21267068; (TS22, RNA in situ) PMID:14681479
- Zbtb5 (zinc finger and BTB domain containing 5): (TS28, knock-in reporter) PMID:24194600
- Pde5a: (TS22, RNA in situ) PMID:14681479
- Rnf130: (TS28, RNA in situ) PMID:16602821; (TS23, RNA in situ) PMID:16602821
- Fxr2: (TS21, RNA in situ) PMID:16033648; (TS27, RNA in situ) PMID:16033648
- Amelx: (TS23, immunohistochemistry) PMID:19097165; (TS22, immunohistochemistry) PMID:19097165; 1 more
- Wasf1: (TS23, RNA in situ) PMID:21267068; (TS23, knock-in reporter) PMID:12716942; 2 more
- Dynll2: (TS23, RNA in situ) PMID:21267068
- Ahnak (AHNAK nucleoprotein): (TS28, knock-in reporter) PMID:24194600
- Ndufa6: (TS22, RNA in situ) PMID:14681479
- Esx1: (TS21, RNA in situ) PMID:15618518; (TS27, RNA in situ) PMID:15618518
- Dhcr24: (TS23, RNA in situ) PMID:16602821; (TS22, RNA in situ) PMID:14681479; 1 more
- Pex14: (TS22, RNA in situ) PMID:14681479
- Plcb1: (TS22, RNA in situ) PMID:14681479; (TS28, RT-PCR)
- Ppp1r21: (TS23, RNA in situ) PMID:21267068
- Ascc1: (TS27, RNA in situ) PMID:16033648; (TS21, RNA in situ) PMID:16033648; 1 more
- Lama2 (laminin, alpha 2): (TS26, immunohistochemistry) PMID:12900932
- Cnr1: (TS28, knock-in reporter) PMID:24194600; (TS28, RT-PCR); 3 more
- Glp1r: (TS28, knock-in reporter) PMID:24194600
- Otx2: (TS22, RNA in situ) PMID:14681479; (TS23, RNA in situ) PMID:16602821; 2 more
- Igfbp2: (TS22, western) PMID:10888943; (TS22, RT-PCR) PMID:10888943; 6 more
- Trim2: (TS27, RNA in situ) PMID:15618518; (TS21, RNA in situ) PMID:15618518; 4 more
- Gt(ROSA)26Sor: (TS22, knock-in reporter) PMID:23816521; (TS25, knock-in reporter) PMID:23816521; 3 more
- Zcrb1: (TS21, RNA in situ) PMID:16033648; (TS27, RNA in situ) PMID:16033648
- Gabrg2: (TS23, RNA in situ) PMID:21267068; (TS23, RNA in situ) PMID:16602821; 2 more
- Ago2: (TS27, RNA in situ) PMID:16033648; (TS21, RNA in situ) PMID:16033648
- Pcdhb3: (TS20, RT-PCR) PMID:18279309; (TS27, RT-PCR) PMID:18279309; 5 more
- Slc9a1 (solute carrier family 9 (sodium/hydrogen exchanger), member 1): (TS22, RNA in situ) PMID:14681479
- Amigo1: (TS28, knock-in reporter) PMID:24194600; (TS28, RNA in situ) PMID:16602821; 1 more
- Sparc: (TS28, immunohistochemistry) PMID:18366138; (TS25, immunohistochemistry) PMID:18366138; 1 more
- Smad6: (TS23, RNA in situ) PMID:16602821; (TS28, RNA in situ) PMID:16602821
- Efnb3 (ephrin B3): (TS28, RNA in situ) PMID:16602821; (TS20, RNA in situ) PMID:8808709; 9 more
- Pcdhb16: (TS27, RT-PCR) PMID:18279309; (TS26, RT-PCR) PMID:18279309; 4 more
- Kif21a: (TS28, knock-in reporter) PMID:24194600
- Jarid2: (TS22, RNA in situ) PMID:14681479
- Folh1: (TS28, knock-in reporter) PMID:24194600
- Hoxc8: (TS22, RNA in situ) PMID:14681479; (TS28, northern) PMID:3007994; 23 more
- Prkar1a: (TS23, RNA in situ) PMID:21267068
- Pla2g15 (phospholipase A2, group XV): (TS22, RNA in situ) PMID:14681479
- Fzd6: (TS23, RNA in situ) PMID:21267068; (TS22, RNA in situ) PMID:14681479; 1 more
- Vps72: (TS21, RNA in situ) PMID:15618518; (TS23, RNA in situ) PMID:16602821; 2 more
- Nfil3 (nuclear factor, interleukin 3, regulated): (TS28, RNA in situ) PMID:16602821; (TS28, knock-in reporter) PMID:24194600; 2 more
- Dusp3 (dual specificity phosphatase 3 (vaccinia virus phosphatase VH1-related)): (TS23, RNA in situ) PMID:16602821; (TS28, RNA in situ) PMID:16602821
- Mosmo: (TS21, RNA in situ) PMID:34486668
- Naxe: (TS23, RNA in situ) PMID:16602821; (TS28, RNA in situ) PMID:16602821; 1 more
- Amd1: (TS22, RNA in situ) PMID:14681479
- Snai2: (TS27, RNA in situ) PMID:15618518
- Dgkz (diacylglycerol kinase zeta): (TS22, RNA in situ) PMID:14681479
- Rad1: (TS28, knock-in reporter) PMID:24194600
- Foxb2: (TS22, RNA in situ) PMID:14681479
- Gdnf: (TS28, RT-PCR); (TS28, RNA in situ) PMID:16602821; 1 more
- Avil (advillin): (TS24, knock-in reporter) PMID:18160648; (TS22, knock-in reporter) PMID:18160648; 1 more
- Gpank1: (TS21, RNA in situ) PMID:16033648; (TS27, RNA in situ) PMID:16033648
- Slc2a12: (TS23, RNA in situ) PMID:21267068; (TS22, RNA in situ) PMID:14681479
- Prss56: (TS20, RNA in situ) PMID:19243017; (TS25, RNA in situ) PMID:19243017; 1 more
- Pcyt1b: (TS23, RNA in situ) PMID:21267068; (TS23, RNA in situ) PMID:16602821; 4 more
- Cbfb: (TS22, RNA in situ) PMID:14681479
- Sox14: (TS28, RT-PCR); (TS27, RNA in situ) PMID:15618518; 2 more
- Bdp1: (TS22, RNA in situ) PMID:14681479
- Eif4h: (TS28, knock-in reporter) PMID:24194600
- Fkbp8: (TS28, western) PMID:25077969
- Hnrnpd: (TS28, RNA in situ) PMID:16602821; (TS23, RNA in situ) PMID:16602821
- Pdgfra: (TS26, RNA in situ) PMID:12837627; (TS26, RNA in situ) PMID:11955448; 49 more
- Cox15: (TS28, knock-in reporter) PMID:24194600
- Ca2: (TS22, RNA in situ) PMID:14681479
- Gpam: (TS22, RNA in situ) PMID:14681479
- Polr2j: (TS22, RNA in situ) PMID:14681479
- Cldn13: (TS28, knock-in reporter) PMID:24194600
- Lrp6: (TS23, RNA in situ) PMID:21267068; (TS22, RNA in situ) PMID:14681479
- Hoxd12: (TS20, RNA in situ) PMID:1676674
- Cd5l: (TS23, RNA in situ) PMID:16602821; (TS28, RNA in situ) PMID:16602821
- Nedd9: (TS20, RNA in situ) PMID:18282814
- Mc3r: (TS23, RNA in situ) PMID:16602821; (TS28, RNA in situ) PMID:16602821
- Chat: (TS22, immunohistochemistry) PMID:31611772; (TS20, immunohistochemistry) PMID:31611772; 17 more
- Cspg5: (TS28, RNA in situ) PMID:16602821; (TS23, RNA in situ) PMID:16602821
- Sh3bp2: (TS23, RNA in situ) PMID:21267068
- Parp11 (poly (ADP-ribose) polymerase family, member 11): (TS28, knock-in reporter) PMID:24194600
- Rnf181: (TS23, RNA in situ) PMID:21267068
- Erbb3: (TS28, RT-PCR) PMID:11425901; (TS28, RT-PCR)
- Nexmif: (TS23, RNA in situ) PMID:21267068
- Csf1r: (TS23, RNA in situ) PMID:16602821; (TS28, RNA in situ) PMID:16602821
- Iah1: (TS23, RNA in situ) PMID:21267068
- Dll3: (TS20, RNA in situ) PMID:19191219
- Elk4: (TS23, RNA in situ) PMID:16602821; (TS28, RNA in situ) PMID:16602821
- Prox1: (TS23, RNA in situ) PMID:16602821; (TS27, RNA in situ) PMID:15618518; 3 more
- Tshz3: (TS22, RNA in situ) PMID:39420202; (TS24, RNA in situ) PMID:39420202; 2 more
- Efcab6: (TS28, knock-in reporter) PMID:24194600
- Cdr1os: (TS23, RNA in situ) PMID:21267068
- Melk: (TS22, RNA in situ) PMID:14681479
- Arglu1: (TS28, RT-PCR) PMID:30698747
- Tcte2: (TS23, RNA in situ) PMID:21267068
- Cp: (TS28, RT-PCR); (TS28, RNA in situ) PMID:16602821; 1 more
- Arhgdib: (TS23, RNA in situ) PMID:21267068
- Raly: (TS28, western) PMID:30354839; (TS26, western) PMID:30354839; 3 more
- Tgm2: (TS21, RT-PCR) PMID:15857675; (TS26, RT-PCR) PMID:15857675; 3 more
- Hspa1l: (TS28, RT-PCR)
- Nrep: (TS28, RNA in situ) PMID:16602821; (TS23, RNA in situ) PMID:16602821
- Mthfsl: (TS28, knock-in reporter) PMID:24194600
- Dnhd1: (TS28, knock-in reporter) PMID:24194600
- mt-Nd5: (TS23, RNA in situ) PMID:16602821; (TS28, RNA in situ) PMID:16602821
- Cnot4: (TS27, RNA in situ) PMID:16033648
- Nol4: (TS23, RNA in situ) PMID:21267068
- Plcb3: (TS22, RNA in situ) PMID:14681479
- Slc27a4: (TS22, RNA in situ) PMID:14681479
- Emx1: (TS27, RNA in situ) PMID:15618518
- Dlst (dihydrolipoamide S-succinyltransferase): (TS22, RNA in situ) PMID:14681479; (TS22, RNA in situ) PMID:17626619
- Bace2: (TS22, RNA in situ) PMID:14681479; (TS22, RNA in situ) PMID:12466854
- Dynlrb1: (TS23, RNA in situ) PMID:16602821; (TS28, RNA in situ) PMID:16602821
- Arih2: (TS28, knock-in reporter) PMID:24194600
- Phtf1: (TS21, RNA in situ) PMID:15618518; (TS28, knock-in reporter) PMID:24194600
- Nmt1: (TS21, RNA in situ) PMID:15753093
- Pkp4: (TS28, knock-in reporter) PMID:24194600
- Afap1l2: (TS28, knock-in reporter) PMID:24194600
- Ntan1: (TS28, RT-PCR); (TS22, RNA in situ) PMID:14681479
- Txn1: (TS26, immunohistochemistry) PMID:25975898; (TS21, immunohistochemistry) PMID:25975898; 4 more
- Foxd3: (TS22, RNA in situ) PMID:14681479; (TS28, RNA in situ) PMID:16602821; 6 more
- Oat: (TS22, RNA in situ) PMID:14681479
- Ndufs2: (TS22, RNA in situ) PMID:14681479
- Palb2: (TS28, knock-in reporter) PMID:24194600
- Fyco1: (TS23, RNA in situ) PMID:16602821; (TS28, RNA in situ) PMID:16602821
- Camk1g: (TS23, RNA in situ) PMID:16602821; (TS27, RNA in situ) PMID:17056143; 3 more
- Kcnq2: (TS28, RT-PCR)
- Pcsk1n: (TS22, RNA in situ) PMID:14681479; (TS23, RNA in situ) PMID:21267068
- Rtl8a: (TS23, RNA in situ) PMID:21267068
- Wdr83: (TS20, immunohistochemistry) PMID:37509073
- Dll1: (TS23, RNA in situ) PMID:16602821; (TS28, RNA in situ) PMID:16602821; 4 more
- Cdc6: (TS28, RNA in situ) PMID:16602821; (TS23, RNA in situ) PMID:16602821
- E030030I06Rik: (TS23, RNA in situ) PMID:21267068
- Pom121 (nuclear pore membrane protein 121): (TS28, knock-in reporter) PMID:24194600
- Flywch1: (TS23, RNA in situ) PMID:21267068; (TS28, knock-in reporter) PMID:24194600
- Pax5: (TS23, RNA in situ) PMID:1283313
- Akap11 (A kinase anchor protein 11): (TS28, knock-in reporter) PMID:24194600; (TS23, RNA in situ) PMID:21267068
- Zcchc10: (TS21, RNA in situ) PMID:16033648; (TS27, RNA in situ) PMID:16033648
- Tbpl1: (TS21, RNA in situ) PMID:15618518
- Sptbn1: (TS24, knock-in reporter) PMID:24064296
- Ecrg4: (TS28, RT-PCR) PMID:21349154
- Mast2: (TS23, RNA in situ) PMID:16602821; (TS28, RNA in situ) PMID:16602821
- Ndrg4: (TS28, RNA in situ) PMID:16602821; (TS28, knock-in reporter) PMID:24194600; 3 more
- Nfia: (TS20, western) PMID:22500632; (TS27, RNA in situ) PMID:15618518; 4 more
- Faim2: (TS28, RT-PCR)
- Ssb: (TS27, RNA in situ) PMID:16033648; (TS21, RNA in situ) PMID:16033648
- Mical3: (TS23, RNA in situ) PMID:21267068
- Fbxo31: (TS28, knock-in reporter) PMID:24194600
- Wtip: (TS28, knock-in reporter) PMID:24194600
- Msto1: (TS22, RNA in situ) PMID:14681479
- Zfp280c: (TS23, RNA in situ) PMID:21267068
- Pygo2: (TS28, knock-in reporter) PMID:24194600; (TS20, RNA in situ) PMID:15234002
- Clcc1: (TS28, knock-in reporter) PMID:24194600
- Sema4d: (TS23, RNA in situ) PMID:16602821; (TS28, knock-in reporter) PMID:24194600; 1 more
- Pole4: (TS22, RNA in situ) PMID:14681479
- Dchs1: (TS22, RNA in situ) PMID:16059920; (TS20, RNA in situ) PMID:16059920
- Mylk: (TS23, RNA in situ) PMID:16602821; (TS28, RNA in situ) PMID:16602821
- Sec63: (TS28, knock-in reporter) PMID:24194600
- Cabp7: (TS23, RNA in situ) PMID:21267068
- Aff4: (TS22, RNA in situ) PMID:14681479
- Rap2b: (TS28, knock-in reporter) PMID:24194600
- Psmf1 (proteasome (prosome, macropain) inhibitor subunit 1): (TS28, knock-in reporter) PMID:24194600
- Zfp354a: (TS28, RT-PCR)
- Slc35d1: (TS28, knock-in reporter) PMID:24194600
- Plcl2: (TS22, RNA in situ) PMID:14681479
- Slc6a8: (TS22, RNA in situ) PMID:14681479
- Kmt2d: (TS22, RNA in situ) PMID:14681479
- Cyth2: (TS20, immunohistochemistry) PMID:30674481
- Slc1a6: (TS23, RNA in situ) PMID:16602821; (TS28, RNA in situ) PMID:16602821
- Cfap410: (TS22, RNA in situ) PMID:12466854; (TS22, RNA in situ) PMID:14681479
- Asah1: (TS28, RNA in situ) PMID:16602821; (TS23, RNA in situ) PMID:16602821
- Sem1: (TS28, RT-PCR); (TS22, RNA in situ) PMID:14681479
- Fbln5: (TS28, RNA in situ) PMID:16602821
- Zmiz2: (TS28, knock-in reporter) PMID:24194600; (TS21, RNA in situ) PMID:15618518; 2 more
- Gapvd1: (TS23, RNA in situ) PMID:21267068
- Dnaja4: (TS28, knock-in reporter) PMID:24194600
- Serf1 (small EDRK-rich factor 1): (TS28, RNA in situ) PMID:16602821; (TS23, RNA in situ) PMID:16602821
- Htr5b: (TS28, RT-PCR); (TS28, RNA in situ) PMID:16602821; 1 more
- Parva: (TS22, RNA in situ) PMID:14681479
- Fbxo11: (TS28, knock-in reporter) PMID:24194600
- Uqcrc1: (TS22, RNA in situ) PMID:14681479
- Zfp663 (zinc finger protein 663): (TS23, RNA in situ) PMID:21267068
- Dscaml1: (TS23, RNA in situ) PMID:12051741; (TS23, RNA in situ) PMID:25826454; 7 more
- Acsl4: (TS23, RNA in situ) PMID:21267068; (TS22, RNA in situ) PMID:14681479; 1 more
- Ppfia1: (TS23, RNA in situ) PMID:16602821; (TS28, RNA in situ) PMID:16602821
- Vldlr: (TS22, RNA in situ) PMID:14681479
- Hcfc2: (TS23, RNA in situ) PMID:16602821; (TS28, RNA in situ) PMID:16602821
- Nxf2: (TS21, RNA in situ) PMID:16033648
- Farp1: (TS28, RNA in situ) PMID:16602821; (TS23, RNA in situ) PMID:16602821
- Cenpo: (TS28, knock-in reporter) PMID:24194600
- Erap1: (TS28, RT-PCR)
- Hbb-bs: (TS28, RNA in situ) PMID:16602821; (TS23, RNA in situ) PMID:16602821
- Arid3a: (TS28, knock-in reporter) PMID:24194600; (TS20, RNA in situ) PMID:39479525
- Cacng5: (TS28, RNA in situ) PMID:16602821; (TS23, RNA in situ) PMID:16602821
- Pfdn6: (TS28, knock-in reporter) PMID:24194600
- Sub1: (TS21, RNA in situ) PMID:16033648; (TS27, RNA in situ) PMID:16033648
- Elf3: (TS23, RNA in situ) PMID:16602821; (TS28, RNA in situ) PMID:16602821
- Gdf6: (TS23, RNA in situ) PMID:21267068
- Cdh11: (TS28, RNA in situ) PMID:16602821; (TS28, northern) PMID:9675053; 4 more
- Creb3l4: (TS28, RNA in situ) PMID:16602821; (TS23, RNA in situ) PMID:16602821
- Rbpms: (TS21, RNA in situ) PMID:16033648
- Cfap299 (cilia and flagella associated protein 299): (TS28, knock-in reporter) PMID:24194600
- Cep83: (TS28, knock-in reporter) PMID:24194600; (TS23, RNA in situ) PMID:21267068
- Rtkn: (TS28, RT-PCR)
- Commd9: (TS28, knock-in reporter) PMID:24194600
- Tacc2: (TS21, RNA in situ) PMID:15618518; (TS27, RNA in situ) PMID:15618518
- Pnpo: (TS22, RNA in situ) PMID:14681479
- Nemf: (TS28, knock-in reporter) PMID:24194600
- Abi1: (TS28, RT-PCR)
- Acvr1c: (TS28, RNA in situ) PMID:16602821
- Nlrp4c: (TS23, RNA in situ) PMID:21267068
- Kcnj9: (TS23, RNA in situ) PMID:16602821; (TS28, RT-PCR); 2 more
- Asb4: (TS22, RNA in situ) PMID:14681479
- Sirt6: (TS28, RNA in situ) PMID:16602821; (TS23, RNA in situ) PMID:16602821
- Fbxo25: (TS23, RNA in situ) PMID:21267068; (TS22, RNA in situ) PMID:16278047
- Os9: (TS22, RNA in situ) PMID:14681479
- Atp7b: (TS22, RNA in situ) PMID:14681479
- Ncf1: (TS22, RNA in situ) PMID:14681479
- Myb (Myb proto-oncogene, transcription factor): (TS28, RNA in situ) PMID:16602821; (TS22, RNA in situ) PMID:14681479; 1 more
- Ciita: (TS28, RNA in situ) PMID:16602821; (TS23, RNA in situ) PMID:16602821
- Otx1: (TS28, RNA in situ) PMID:16602821; (TS23, RNA in situ) PMID:21267068; 3 more
- Fzd3: (TS22, RNA in situ) PMID:14681479; (TS28, knock-in reporter) PMID:24194600; 1 more
- Hoxa6: (TS20, RNA in situ) PMID:1976088; (TS20, RNA in situ); 3 more
- Pax1: (TS21, RNA in situ) PMID:15618518
- Abtb2: (TS21, RNA in situ) PMID:15618518
- Gart: (TS22, RNA in situ) PMID:14681479; (TS22, RNA in situ) PMID:12466854
- Nr3c2: (TS27, RNA in situ) PMID:15618518
- Nkx2-1: (TS22, RNA in situ) PMID:14681479; (TS23, RNA in situ) PMID:16602821; 1 more
- Cxcr5: (TS23, RNA in situ) PMID:16602821; (TS28, RNA in situ) PMID:16602821
- Gabpa (GA repeat binding protein, alpha): (TS27, RNA in situ) PMID:15618518; (TS21, RNA in situ) PMID:15618518; 2 more
- Slc25a46 (solute carrier family 25, member 46): (TS23, RNA in situ) PMID:21267068
- 4930503B20Rik: (TS23, RNA in situ) PMID:21267068
- Atp2b4: (TS26, RNA in situ) PMID:10434059; (TS22, RNA in situ) PMID:14681479
- Ubxn2a (UBX domain protein 2A): (TS28, knock-in reporter) PMID:24194600
- Nap1l2: (TS23, RNA in situ) PMID:21267068
- Gpsm1: (TS23, RNA in situ) PMID:21267068
- 2410002F23Rik: (TS28, RNA in situ) PMID:16602821; (TS23, RNA in situ) PMID:16602821
- Foxo3: (TS23, RNA in situ) PMID:16602821; (TS28, RNA in situ) PMID:16602821; 1 more
- Pdia3: (TS28, RT-PCR)
- Cxcl5: (TS28, RNA in situ) PMID:16602821; (TS23, RNA in situ) PMID:16602821
- Atp5if1: (TS28, RNA in situ) PMID:16602821; (TS23, RNA in situ) PMID:16602821
- Ccdc184: (TS23, RNA in situ) PMID:21267068
- Ostf1: (TS28, western) PMID:28936620
- Chrdl1: (TS21, RNA in situ) PMID:11118896
- Psd3: (TS21, RNA in situ) PMID:16707115
- Btg4: (TS23, RNA in situ) PMID:16602821; (TS28, RNA in situ) PMID:16602821
- Pou3f2: (TS27, RNA in situ) PMID:15618518; (TS21, RNA in situ) PMID:15618518
- Sort1: (TS27, immunohistochemistry) PMID:19407813; (TS28, knock-in reporter) PMID:24194600; 3 more
- Vcam1: (TS23, RNA in situ) PMID:16602821; (TS28, RNA in situ) PMID:16602821
- Calb2: (TS23, RNA in situ) PMID:16602821; (TS28, RT-PCR); 5 more
- Map4k3: (TS22, RNA in situ) PMID:14681479
- Gdap1l1 (ganglioside-induced differentiation-associated protein 1-like 1): (TS23, RNA in situ) PMID:21267068
- Osgin1: (TS23, RNA in situ) PMID:21267068
- Sult2b1: (TS28, RT-PCR) PMID:12639899; (TS22, RNA in situ) PMID:14681479
- Pip4k2c: (TS28, knock-in reporter) PMID:24194600
- Dusp8 (dual specificity phosphatase 8): (TS23, RNA in situ) PMID:16602821; (TS28, RNA in situ) PMID:16602821
- Cnih1: (TS22, RNA in situ) PMID:14681479
- Stat5a: (TS28, RNA in situ) PMID:16602821; (TS28, RT-PCR); 1 more
- Kcna1: (TS20, RNA in situ) PMID:19243017; (TS28, knock-in reporter) PMID:24194600
- Fxn: (TS24, RNA in situ) PMID:9331900; (TS22, RNA in situ) PMID:9331900; 1 more
- Ctnnd1: (TS23, RNA in situ) PMID:16602821; (TS28, RNA in situ) PMID:16602821
- Zfp871: (TS28, knock-in reporter) PMID:24194600
- Araf: (TS28, northern) PMID:1690378
- Pdgfb: (TS23, immunohistochemistry) PMID:1324805
- Cd38: (TS28, RT-PCR); (TS22, RNA in situ) PMID:14681479
- Hoxc11: (TS21, RNA in situ) PMID:7848872; (TS21, RNA in situ) PMID:9510030; 3 more
- Dhh: (TS28, RNA in situ) PMID:16602821; (TS28, RT-PCR); 1 more
- Adamts1: (TS22, RNA in situ) PMID:14681479
- Uts2: (TS28, knock-in reporter) PMID:24194600
- Bacc1: (TS28, knock-in reporter) PMID:24194600
- Adcy1: (TS22, RNA in situ) PMID:20692345; (TS22, RNA in situ) PMID:14681479; 7 more
- Slc13a2: (TS22, RNA in situ) PMID:14681479
- Tnrc6a: (TS22, RNA in situ) PMID:14681479; (TS27, RNA in situ) PMID:16033648; 1 more
- Adcyap1: (TS23, RNA in situ) PMID:16602821; (TS28, RNA in situ) PMID:16602821
- Col18a1: (TS22, RNA in situ) PMID:14681479; (TS23, RNA in situ) PMID:21267068; 1 more
- Phyh: (TS22, RNA in situ) PMID:14681479
- Als2: (TS28, RT-PCR) PMID:18558633; (TS28, immunohistochemistry) PMID:18558633; 5 more
- Fa2h: (TS26, RT-PCR) PMID:32266943
- Acin1: (TS27, RNA in situ) PMID:16033648; (TS21, RNA in situ) PMID:16033648
- Tceanc2: (TS23, RNA in situ) PMID:16602821; (TS28, RNA in situ) PMID:16602821
- Tenm1: (TS22, RNA in situ) PMID:14681479; (TS23, RNA in situ) PMID:12915301
- Klhl7: (TS23, RNA in situ) PMID:21267068
- Hoxc9: (TS28, RT-PCR); (TS23, RNA in situ) PMID:1723949; 4 more
- Gata6 (GATA binding protein 6): (TS28, RNA in situ) PMID:16602821; (TS23, RNA in situ) PMID:16602821
- Plpp6: (TS28, knock-in reporter) PMID:24194600
- Fbxw9: (TS28, knock-in reporter) PMID:24194600
- Rtn1: (TS27, RNA in situ) PMID:14664809; (TS23, RNA in situ) PMID:21267068; 2 more
- Fndc3b: (TS28, knock-in reporter) PMID:24194600
- Exoc8: (TS28, knock-in reporter) PMID:24194600
- Bbc3: (TS28, RNA in situ) PMID:16602821
- Ctnnb1: (TS22, RNA in situ) PMID:14681479; (TS28, RT-PCR); 1 more
- Cimip2c: (TS23, RNA in situ) PMID:16602821
- Rnf187: (TS27, RNA in situ) PMID:15618518
- Dtd1: (TS22, RNA in situ) PMID:14681479
- Med12l: (TS26, RT-PCR) PMID:23575864
- Ca15: (TS22, RNA in situ) PMID:14681479; (TS22, RNA in situ) PMID:17626619
- Arg1: (TS21, RNA in situ) PMID:12049781; (TS25, RNA in situ) PMID:12049781; 4 more
- Sox2: (TS22, RNA in situ) PMID:14681479; (TS22, immunohistochemistry) PMID:20646169; 8 more
- Dbt: (TS22, RNA in situ) PMID:14681479
- Zc2hc1a: (TS23, RNA in situ) PMID:21267068
- Slc7a8: (TS28, knock-in reporter); (TS28, RT-PCR)
- Foxq1: (TS27, RNA in situ) PMID:15618518
- Mmp8: (TS28, knock-in reporter) PMID:24194600
- Ppargc1b: (TS21, RNA in situ) PMID:16033648; (TS27, RNA in situ) PMID:16033648
- Tank: (TS28, RT-PCR)
- Snrnp35: (TS21, RNA in situ) PMID:16033648
- Pemt: (TS23, RNA in situ) PMID:16602821; (TS28, RNA in situ) PMID:16602821
- Commd1 (COMM domain containing 1): (TS21, RNA in situ) PMID:17371845
- Mc4r: (TS22, RNA in situ) PMID:14681479
- Etv1 (ets variant 1): (TS21, RNA in situ) PMID:15618518; (TS23, RNA in situ) PMID:16602821; 2 more
- Nr2f6: (TS28, RNA in situ) PMID:16602821; (TS22, RNA in situ) PMID:14681479; 3 more
- Or1e21: (TS28, RNA in situ) PMID:16602821; (TS23, RNA in situ) PMID:16602821
- St3gal1: (TS22, RNA in situ) PMID:14681479
- Clip3: (TS28, RNA in situ) PMID:23482493; (TS20, western) PMID:23482493; 4 more
- Tnnt2: (TS23, immunohistochemistry) PMID:36877136
- Rbm11: (TS21, RNA in situ) PMID:16033648; (TS22, RNA in situ) PMID:12466854; 1 more
- Mvk: (TS22, RNA in situ) PMID:14681479
- Rbm26: (TS27, RNA in situ) PMID:16033648
- Ank2: (TS26, RT-PCR) PMID:32266943; (TS23, RNA in situ) PMID:16602821; 1 more
- Ccr6: (TS28, RNA in situ) PMID:16602821; (TS23, RNA in situ) PMID:16602821
- Pmel: (TS22, RNA in situ) PMID:14681479
- Bsn: (TS23, RNA in situ) PMID:16602821; (TS28, RNA in situ) PMID:16602821
- Crk: (TS23, RNA in situ) PMID:16602821; (TS28, RNA in situ) PMID:16602821
- Pnck: (TS22, RNA in situ) PMID:14681479; (TS22, RNA in situ) PMID:17953485; 1 more
- Cers5: (TS28, knock-in reporter) PMID:24194600
- Cdk5: (TS28, RT-PCR); (TS22, immunohistochemistry) PMID:17492640; 6 more
- Cd47: (TS26, RNA in situ) PMID:25288019; (TS28, RT-PCR); 2 more
- Cxcl1: (TS28, RNA in situ) PMID:16602821; (TS23, RNA in situ) PMID:16602821
- Top3a: (TS21, RNA in situ) PMID:16033648; (TS28, knock-in reporter) PMID:24194600
- Qtrt1: (TS22, RNA in situ) PMID:14681479
- Dsc2: (TS28, RT-PCR)
- Exosc8: (TS28, knock-in reporter) PMID:24194600
- Gnas: (TS23, RNA in situ) PMID:16602821; (TS28, RNA in situ) PMID:16602821
- Sdcbp: (TS23, RNA in situ) PMID:16602821; (TS28, RNA in situ) PMID:16602821
- Aldob: (TS22, RNA in situ) PMID:17626619
- Sult2a1: (TS28, RT-PCR) PMID:12639899
- Urod: (TS22, RNA in situ) PMID:14681479
- Gusb: (TS22, RNA in situ) PMID:14681479
- Ap3d1: (TS23, RNA in situ) PMID:16602821; (TS28, RNA in situ) PMID:16602821
- Mir124a-2: (TS20, RNA in situ) PMID:17403776
- Fto: (TS21, RNA in situ) PMID:18256137
- Trp53bp2: (TS22, RNA in situ) PMID:14681479
- Ddit3: (TS28, knock-in reporter) PMID:24194600; (TS27, RNA in situ) PMID:15618518
- Zfp423: (TS20, RNA in situ) PMID:15048087; (TS22, RNA in situ) PMID:14681479; 1 more
- Notch1: (TS21, RNA in situ) PMID:19433083; (TS28, RNase protection) PMID:1425352; 5 more
- Mlx: (TS28, knock-in reporter) PMID:24194600
- 2210408I21Rik: (TS28, knock-in reporter) PMID:24194600
- Ncoa6: (TS28, RNA in situ) PMID:16602821; (TS27, RNA in situ) PMID:10681503; 2 more
- Mapk8ip1: (TS23, RNA in situ) PMID:21267068
- Dock7: (TS23, RNA in situ) PMID:16602821; (TS28, western) PMID:21880919; 1 more
- Ptger3: (TS28, RT-PCR)
- Hspb7: (TS22, RNA in situ) PMID:14681479
- Zwint: (TS28, RNA in situ) PMID:16602821; (TS23, RNA in situ) PMID:16602821; 1 more
- Abat: (TS22, RNA in situ) PMID:14681479
- Endog: (TS28, knock-in reporter) PMID:24194600
- Pde7a: (TS22, RNA in situ) PMID:14681479
- Ddx19a: (TS21, RNA in situ) PMID:16033648; (TS27, RNA in situ) PMID:16033648
- Etv6: (TS20, RNA in situ) PMID:9250681; (TS28, RNA in situ) PMID:16602821; 2 more
- Camta1: (TS23, RNA in situ) PMID:16602821; (TS28, RNA in situ) PMID:16602821
- Ptpn18: (TS28, RT-PCR)
- Bmp8a: (TS28, RT-PCR)
- Ube2i: (TS20, RNA in situ) PMID:11025202
- Ltbr: (TS28, RT-PCR)
- Dgkg: (TS28, RNA in situ) PMID:16602821; (TS23, RNA in situ) PMID:16602821; 1 more
- Klf12: (TS21, RNA in situ) PMID:15618518
- Crocc2: (TS23, RNA in situ) PMID:21267068
- Ptcd1: (TS21, RNA in situ) PMID:16033648; (TS27, RNA in situ) PMID:16033648
- Gfpt1: (TS28, knock-in reporter) PMID:24194600; (TS22, RNA in situ) PMID:14681479
- Avp: (TS22, RNA in situ) PMID:14681479; (TS22, RNA in situ) PMID:17953485
- Nmral1 (NmrA-like family domain containing 1): (TS28, knock-in reporter) PMID:24194600
- Tcf4: (TS22, RNA in situ) PMID:14681479; (TS26, RT-PCR) PMID:32266943; 3 more
- Pinx1: (TS27, RNA in situ) PMID:16033648
- Pik3r3: (TS22, RNA in situ) PMID:14681479
- Zfp655: (TS22, RNA in situ) PMID:14681479
- Unk: (TS23, immunohistochemistry) PMID:25737280
- Osbpl3: (TS28, RT-PCR) PMID:12215260
- Kiz (kizuna centrosomal protein): (TS28, RNA in situ) PMID:16602821; (TS23, RNA in situ) PMID:16602821
- Acsl6: (TS22, RNA in situ) PMID:14681479; (TS23, RNA in situ) PMID:21267068
- Wwox: (TS20, immunohistochemistry) PMID:15026124; (TS27, western) PMID:15026124; 4 more
- Pard3: (TS22, RNA in situ) PMID:12203721; (TS20, RNA in situ) PMID:12203721; 1 more
- Enox2: (TS21, RNA in situ) PMID:16033648
- Adcy9 (adenylate cyclase 9): (TS22, RNA in situ) PMID:14681479
- Uspl1: (TS24, RT-PCR) PMID:20019802; (TS28, immunohistochemistry) PMID:20019802; 6 more
- Hccs: (TS28, RT-PCR)
- Mpdz: (TS23, RNA in situ) PMID:16602821; (TS28, RNA in situ) PMID:16602821
- Pfkp: (TS23, RNA in situ) PMID:21267068; (TS22, RNA in situ) PMID:17626619; 1 more
- Dnmt1 (DNA methyltransferase 1): (TS28, RNA in situ) PMID:16602821; (TS23, RNA in situ) PMID:16602821
- Med12 (mediator complex subunit 12): (TS26, RT-PCR) PMID:23575864
- Slc2a5: (TS23, RNA in situ) PMID:16602821
- Ctss: (TS28, RT-PCR) PMID:11005868
- Ift43: (TS28, knock-in reporter) PMID:24194600
- Tsc2: (TS23, RNA in situ) PMID:16602821; (TS28, RNA in situ) PMID:16602821
- Ankib1: (TS28, knock-in reporter) PMID:24194600
- Irf8: (TS28, knock-in reporter) PMID:24194600
- Trpm2: (TS22, RNA in situ) PMID:14681479; (TS22, RNA in situ) PMID:12466854
- Foxd4: (TS21, RNA in situ) PMID:15618518; (TS27, RNA in situ) PMID:15618518
- Stox2: (TS28, knock-in reporter) PMID:24194600
- Tph2: (TS28, RNA in situ) PMID:16602821; (TS23, RNA in situ) PMID:16602821
- Nppc: (TS20, RNA in situ) PMID:19805191; (TS20, RNA in situ) PMID:15196958
- Enpp1: (TS28, RNA in situ) PMID:16602821; (TS23, RNA in situ) PMID:16602821
- Amd2: (TS22, RNA in situ) PMID:14681479
- Cmtm5 (CKLF-like MARVEL transmembrane domain containing 5): (TS23, RNA in situ) PMID:16602821; (TS28, RNA in situ) PMID:16602821
